# Anemia (part 1 of 2)

Organism: Homo sapiens
Source: Human Phenotype Ontology gene annotations

A reduction in erythrocytes volume or hemoglobin concentration.

Genes with this phenotype in their diseases (462):
- ADA: Omenn syndrome (ORPHA:39041, occasional)
- SLC4A2: osteopetrosis, autosomal recessive 9 (OMIM:620366, 1/1)
- MALT1: MALT lymphoma (ORPHA:52417, very frequent)
- BRCA2: Nephroblastoma (ORPHA:654, occasional); Fanconi anemia (ORPHA:84, very frequent)
- PALB2: Fanconi anemia (ORPHA:84, very frequent)
- XRCC4: short stature, microcephaly, and endocrine dysfunction (OMIM:616541)
- CTC1: cerebroretinal microangiopathy with calcifications and cysts 1 (OMIM:612199, 5/13); Dyskeratosis congenita (ORPHA:1775, very frequent)
- LIN28B: Neuroblastoma (ORPHA:635, frequent)
- IL12B: Takayasu arteritis (ORPHA:3287, frequent)
- GPC3: Nephroblastoma (ORPHA:654, occasional)
- ADA2: deficiency of adenosine deaminase 2 (OMIM:615688, occasional)
- RAP1B: thrombocytopenia 11 with multiple congenital anomalies and dysmorphic facies (OMIM:620654, 3/4)
- FAAP100 (FA core complex associated protein 100): Fanconi anemia complementation group X (OMIM:621258, 1/1); Fanconi anemia (ORPHA:84, very frequent)
- MT-ND1: MELAS (ORPHA:550, occasional)
- AASS (aminoadipate-semialdehyde synthase): hyperlysinemia (OMIM:238700)
- UHRF1: ICF syndrome (ORPHA:2268, frequent)
- GTF3C3: neurodevelopmental disorder with dysmorphic facies, brain anomalies, and seizures (OMIM:621201, 1/1)
- PBX1: Renal hypoplasia, bilateral (ORPHA:97362, occasional)
- TP53: bone marrow failure syndrome 5 (OMIM:618165, 2/2)
- STAT4: Rheumatoid factor-negative polyarticular juvenile idiopathic arthritis (ORPHA:85408, occasional)
- CLPB: 3-methylglutaconic aciduria type 7a (OMIM:619835, 4/6)
- MMAB: methylmalonic aciduria, cblB type (OMIM:251110)
- LAMB3: Severe generalized junctional epidermolysis bullosa (ORPHA:79404, frequent); Intermediate generalized junctional epidermolysis bullosa (ORPHA:79402, frequent)
- KRT14 (keratin 14): Autosomal dominant generalized epidermolysis bullosa simplex, severe form (ORPHA:79396, frequent)
- LARS1: infantile liver failure syndrome 1 (OMIM:615438)
- RPS15A: Diamond-Blackfan anemia 20 (OMIM:618313, 3/3)
- HBG1: Delta-beta-thalassemia (ORPHA:231237, very frequent); Hereditary persistence of fetal hemoglobin-beta-thalassemia syndrome (ORPHA:46532, very frequent)
- LMBRD1: methylmalonic aciduria and homocystinuria type cblF (OMIM:277380, 3/12)
- FANCM: Fanconi anemia (ORPHA:84, very frequent)
- BCOR: Acute promyelocytic leukemia (ORPHA:520, frequent)
- STXBP2: Familial hemophagocytic lymphohistiocytosis (ORPHA:540, very frequent); familial hemophagocytic lymphohistiocytosis 5 (OMIM:613101, 1/1)
- TNFSF11: Autosomal recessive malignant osteopetrosis (ORPHA:667, very frequent); autosomal recessive osteopetrosis 2 (OMIM:259710, 6/6)
- ASAH1: Farber disease (ORPHA:333, very rare)
- LAMC2 (laminin subunit gamma 2): Severe generalized junctional epidermolysis bullosa (ORPHA:79404, frequent); Intermediate generalized junctional epidermolysis bullosa (ORPHA:79402, frequent)
- CYB561: orthostatic hypotension 2 (OMIM:618182, 2/2)
- PLEKHM1: osteopetrosis, autosomal dominant 3 (OMIM:618107, 1/1); Intermediate osteopetrosis (ORPHA:210110, occasional)
- MDGA2: developmental and epileptic encephalopathy 122 (OMIM:621608, 1/1)
- MT-TQ: MELAS (ORPHA:550, occasional)
- BRIP1 (BRCA1 interacting DNA helicase 1): Fanconi anemia (ORPHA:84, very frequent)
- ITGB4 (integrin subunit beta 4): Intermediate generalized junctional epidermolysis bullosa (ORPHA:79402, frequent)
- MT-TW: MELAS (ORPHA:550, occasional)
- ANK1: Hereditary spherocytosis (ORPHA:822, frequent)
- HBA2: Hemoglobin Bart's fetalis syndrome (ORPHA:163596, very frequent)
- TMEM63B: developmental and epileptic encephalopathy 118 (OMIM:621250, 3/4)
- AMN: Imerslund-Grasbeck syndrome type 2 (OMIM:618882, 5/8)
- IL27RA: Immunodeficiency 134 (Epstein-Barr virus-specific) (OMIM:621405, 2/2)
- RNF113A: Trichothiodystrophy (ORPHA:33364, occasional)
- PCCA (propionyl-CoA carboxylase subunit alpha): propionic acidemia (OMIM:606054)
- STEAP3: severe congenital hypochromic anemia with ringed sideroblasts (OMIM:615234, 3/3); Severe congenital hypochromic anemia with ringed sideroblasts (ORPHA:300298, very frequent)
- FASTKD2: mitochondrial complex IV deficiency, nuclear type 1 (OMIM:220110)
- GTF2E2: Trichothiodystrophy (ORPHA:33364, occasional)
- MMAA: methylmalonic aciduria, cblA type (OMIM:251100)
- EWSR1: Desmoplastic small round cell tumor (ORPHA:83469, occasional)
- CCND1: Multiple myeloma (ORPHA:29073, frequent)
- NABP1: Acute promyelocytic leukemia (ORPHA:520, frequent)
- RPS10: Diamond-Blackfan anemia 9 (OMIM:613308, 5/5)
- MUC1: tubulointerstitial kidney disease, autosomal dominant, 2 (OMIM:174000)
- KARS1: leukoencephalopathy, progressive, infantile-onset, with or without deafness (OMIM:619147, 3/7)
- PLEC: epidermolysis bullosa simplex 5B, with muscular dystrophy (OMIM:226670)
- UMPS: Hereditary orotic aciduria (ORPHA:30, very frequent)
- PDGFRA: Gastrointestinal stromal tumor (ORPHA:44890, occasional)
- ERCC4: Cockayne syndrome type 1 (ORPHA:90321, occasional); Fanconi anemia (ORPHA:84, very frequent)
- KIF23: Congenital dyserythropoietic anemia type III (ORPHA:98870, very frequent)
- FANCA: Fanconi anemia complementation group A (OMIM:227650); Fanconi anemia (ORPHA:84, very frequent)
- ENG: Hereditary hemorrhagic telangiectasia (ORPHA:774, frequent); telangiectasia, hereditary hemorrhagic, type 1 (OMIM:187300); Generalized juvenile polyposis/juvenile polyposis coli (ORPHA:329971, frequent)
- HCK: autoinflammation with pulmonary and cutaneous vasculitis (OMIM:620296, 1/1)
- TRNT1 (tRNA nucleotidyl transferase 1): retinitis pigmentosa and erythrocytic microcytosis (OMIM:616959)
- NUDCD3: Omenn syndrome (ORPHA:39041, occasional)
- IFT140 (intraflagellar transport 140): short-rib thoracic dysplasia 9 with or without polydactyly (OMIM:266920)
- DNMT3B: ICF syndrome (ORPHA:2268, frequent)
- COX6B1 (cytochrome c oxidase subunit 6B1): mitochondrial complex IV deficiency, nuclear type 1 (OMIM:220110)
- IRF1: immunodeficiency 117 (OMIM:620668, 1/2)
- RUNX1: Aggressive systemic mastocytosis (ORPHA:98850, occasional)
- TF: Congenital atransferrinemia (ORPHA:1195, very frequent)
- PHF21A: Potocki-Shaffer syndrome (ORPHA:52022, occasional)
- FOCAD: liver disease, severe congenital (OMIM:619991, 5/14)
- PHKB: Glycogen storage disease due to liver and muscle phosphorylase kinase deficiency (ORPHA:79240, very rare)
- SERPINA6: corticosteroid-binding globulin deficiency (OMIM:611489, 1/1)
- DCDC2: Senior-Boichis syndrome (ORPHA:84081, occasional)
- HBD: Delta-beta-thalassemia (ORPHA:231237, very frequent)
- KLF1: congenital dyserythropoietic anemia type IVb (OMIM:620969, 6/6); Hereditary persistence of fetal hemoglobin-beta-thalassemia syndrome (ORPHA:46532, very frequent); anemia, congenital dyserythropoietic, type IVa (OMIM:613673, 5/5)
- YARS1: neurologic, endocrine, and pancreatic disease, multisystem, infantile-onset 2 (OMIM:619418, 3/7)
- LIG3: Mitochondrial neurogastrointestinal encephalomyopathy (ORPHA:298, occasional)
- OSTM1: Autosomal recessive malignant osteopetrosis (ORPHA:667, very frequent); autosomal recessive osteopetrosis 5 (OMIM:259720, 2/3)
- IL37: inflammatory bowel disease (infantile ulcerative colitis) 31, autosomal recessive (OMIM:619398, 1/1)
- ETV6: thrombocytopenia 5 (OMIM:616216, 1/13)
- RAG2: Omenn syndrome (OMIM:603554, 1/1); Omenn syndrome (ORPHA:39041, occasional)
- FARS2: combined oxidative phosphorylation defect type 14 (OMIM:614946, occasional)
- TFRC: TFRC-related combined immunodeficiency (OMIM:616740, 2/4)
- ALPL: infantile hypophosphatasia (OMIM:241500)
- NTRK1: Hereditary sensory and autonomic neuropathy type 4 (ORPHA:642, occasional)
- MLX: Takayasu arteritis (ORPHA:3287, frequent)
- MT-TH: MELAS (ORPHA:550, occasional)
- CHD7: Omenn syndrome (ORPHA:39041, occasional)
- POLRMT: combined oxidative phosphorylation deficiency 55 (OMIM:619743, 1/8)
- COL3A1: autosomal dominant Ehlers-Danlos syndrome, vascular type (OMIM:130050, 1/1)
- SLC11A2: microcytic anemia with liver iron overload (OMIM:206100, 1/1)
- IFNGR1: immunodeficiency 27A (OMIM:209950)
- FIP1L1: Acute promyelocytic leukemia (ORPHA:520, frequent)
- SLC35C1: Leukocyte adhesion deficiency type II (ORPHA:99843, very frequent)
- PTPN2: Rheumatoid factor-negative polyarticular juvenile idiopathic arthritis (ORPHA:85408, occasional)
- ACTN4: focal segmental glomerulosclerosis 1 (OMIM:603278, 1/1)
- F8: Severe hemophilia A (ORPHA:169802, occasional)
- CPOX: Hereditary coproporphyria (ORPHA:79273)
- OCRL: Oculocerebrorenal syndrome of Lowe (ORPHA:534, occasional)
- UBR1: Johanson-Blizzard syndrome (ORPHA:2315, frequent)
- RPL27: Diamond-Blackfan anemia 16 (OMIM:617408, 1/1)
- SMPD1: Chronic neurovisceral acid sphingomyelinase deficiency (ORPHA:618891, frequent); Infantile neurovisceral acid sphingomyelinase deficiency (ORPHA:77292, frequent); Niemann-Pick disease type B (OMIM:607616, 4/15)
- SLX4: Fanconi anemia complementation group P (OMIM:613951, 4/4); Fanconi anemia (ORPHA:84, very frequent)
- PTEN: Juvenile polyposis of infancy (ORPHA:79076, very frequent)
- CALR: Primary myelofibrosis (ORPHA:824, frequent)
- SYK: immunodeficiency 82 with systemic inflammation (OMIM:619381, 2/6)
- SP110: Hepatic veno-occlusive disease-immunodeficiency syndrome (ORPHA:79124, occasional)
- TYMS: digenic dyskeratosis congenita (OMIM:620040, 1/10); Dyskeratosis congenita (ORPHA:1775, very frequent)
- FERMT1: Kindler epidermolysis bullosa (ORPHA:2908, occasional)
- TCIRG1: Autosomal recessive malignant osteopetrosis (ORPHA:667, very frequent); autosomal recessive osteopetrosis 1 (OMIM:259700, 3/6); Intermediate osteopetrosis (ORPHA:210110, occasional)
- SRP68: neutropenia, severe congenital, 10, autosomal recessive (OMIM:620534, 1/1)
- SLC37A4: congenital disorder of glycosylation, type IIw (OMIM:619525, 1/1); Glycogen storage disease due to glucose-6-phosphatase deficiency type Ib (ORPHA:79259, occasional)
- ERBB3: Familial Erythroleukemia (OMIM:133180)
- DNAJC21: Shwachman-Diamond syndrome 1 (OMIM:260400); bone marrow failure syndrome 3 (OMIM:617052, 4/4); Shwachman-Diamond syndrome (ORPHA:811, very frequent)
- RBSN: congenital myelofibrosis with anemia, neutropenia, developmental delay, and ocular abnormalities (OMIM:620939, 3/3)
- XRCC2: Fanconi anemia (ORPHA:84, very frequent)
- STING1: STING-associated vasculopathy with onset in infancy (OMIM:615934, 2/5)
- HLA-B: Giant cell arteritis (ORPHA:397, frequent); Takayasu arteritis (ORPHA:3287, frequent); Stevens-Johnson syndrome (ORPHA:36426, occasional)
- ERCC8: Cockayne syndrome type 1 (ORPHA:90321, occasional)
- DIS3L2: Nephroblastoma (ORPHA:654, occasional)
- BMPR1A: juvenile polyposis syndrome (OMIM:174900, frequent); Juvenile polyposis of infancy (ORPHA:79076, very frequent); Generalized juvenile polyposis/juvenile polyposis coli (ORPHA:329971, frequent)
- MT-TF: MELAS (ORPHA:550, occasional)
- ZBTB16: Acute promyelocytic leukemia (ORPHA:520, frequent)
- THPO: congenital amegakaryocytic thrombocytopenia 2 (OMIM:620481, 2/2)
- EXT2: Potocki-Shaffer syndrome (ORPHA:52022, occasional)
- COPZ1: severe congenital neutropenia 12 (OMIM:621439, 1/2)
- CD4: Whipple disease (ORPHA:3452, occasional)
- CDK4: primary autosomal recessive microcephaly 31 (OMIM:621507, 1/1)
- NUMA1: Acute promyelocytic leukemia (ORPHA:520, frequent)
- NPHP4: Senior-Loken syndrome 4 (OMIM:606996); nephronophthisis 4 (OMIM:606966)
- BRCA1 (BRCA1 DNA repair associated): Fanconi anemia (ORPHA:84, very frequent); Fanconi anemia, complementation group S (OMIM:617883)
- ACVRL1: telangiectasia, hereditary hemorrhagic, type 2 (OMIM:600376); Hereditary hemorrhagic telangiectasia (ORPHA:774, frequent)
- RRM2B: Mitochondrial neurogastrointestinal encephalomyopathy (ORPHA:298, occasional)
- HMOX1: Heme oxygenase-1 deficiency (ORPHA:562509, frequent)
- FANCC: Fanconi anemia complementation group C (OMIM:227645, 3/3); Fanconi anemia (ORPHA:84, very frequent)
- CDIN1: congenital dyserythropoietic anemia type type 1B (OMIM:615631)
- TYMP: Mitochondrial neurogastrointestinal encephalomyopathy (ORPHA:298, occasional)
- RACGAP1: Congenital dyserythropoietic anemia type III (ORPHA:98870, very frequent)
- RPS27: Diamond-Blackfan anemia 17 (OMIM:617409)
- ALK (ALK receptor tyrosine kinase): Neuroblastoma (ORPHA:635, frequent)
- PLCG1: immune dysregulation, autoimmunity, and autoinflammation (OMIM:620514, 1/1)
- ERCC2: Trichothiodystrophy (ORPHA:33364, occasional)
- HEATR3: Diamond-Blackfan anemia 21 (OMIM:620072, 6/6)
- STIM1: Stormorken syndrome (OMIM:185070, 6/6); Stormorken-Sjaastad-Langslet syndrome (ORPHA:3204, very frequent)
- HPRT1: Lesch-Nyhan syndrome (ORPHA:510, frequent)
- ZNF699: DEGCAGS syndrome (OMIM:619488, 4/13)
- HSCB: anemia, sideroblastic, 5 (OMIM:619523, 1/1)
- ALX4 (ALX homeobox 4): Potocki-Shaffer syndrome (ORPHA:52022, occasional)
- CASR (calcium sensing receptor): neonatal severe primary hyperparathyroidism (OMIM:239200)
- NLRC4: periodic fever-infantile enterocolitis-autoinflammatory syndrome (OMIM:616050, 1/1)
- RTEL1: Hoyeraal-Hreidarsson syndrome (ORPHA:3322, frequent); Dyskeratosis congenita (ORPHA:1775, very frequent)
- FANCD2 (FA complementation group D2): Fanconi anemia complementation group D2 (OMIM:227646); Fanconi anemia (ORPHA:84, very frequent)
- RMRP: Cartilage-hair hypoplasia (ORPHA:175, occasional); cartilage-hair hypoplasia (OMIM:250250, 67/85); Omenn syndrome (ORPHA:39041, occasional)
- MMUT: Vitamin B12-unresponsive methylmalonic acidemia type mut- (ORPHA:79312, occasional); Vitamin B12-unresponsive methylmalonic acidemia type mut0 (ORPHA:289916, occasional)
- JAK2: Primary myelofibrosis (ORPHA:824, frequent)
- SDHA: Gastrointestinal stromal tumor (ORPHA:44890, occasional); Carney triad (ORPHA:139411, occasional)
- NEK8: nephronophthisis 9 (OMIM:613824, 3/3)
- CD247: Rheumatoid factor-negative polyarticular juvenile idiopathic arthritis (ORPHA:85408, occasional)
- SLF2 (SMC5/6 complex localization factor 2): Atelis syndrome 1 (OMIM:620184, 2/7)
- ACAD8 (acyl-CoA dehydrogenase family member 8): isobutyryl-CoA dehydrogenase deficiency (OMIM:611283)
- AARS1: Trichothiodystrophy (ORPHA:33364, occasional)
- SARS2: hyperuricemia-pulmonary hypertension-renal failure-alkalosis syndrome (OMIM:613845)
- CTR9: Nephroblastoma (ORPHA:654, occasional)
- MT-TL1: MELAS (ORPHA:550, occasional)
- ANAPC1: Rothmund-Thomson syndrome type 1 (ORPHA:221008, occasional)
- IKZF1: Stevens-Johnson syndrome (ORPHA:36426, occasional)
- MTTP: Abetalipoproteinemia (ORPHA:14, frequent)
- FAM111A (FAM111 trypsin like peptidase A): autosomal dominant Kenny-Caffey syndrome (OMIM:127000); Autosomal dominant Kenny-Caffey syndrome (ORPHA:93325, frequent)
- MPLKIP: Trichothiodystrophy (ORPHA:33364, occasional)
- SPOUT1: neurodevelopmental disorder with poor growth, seizures, and brain abnormalities (OMIM:621154, 1/1)
- CISD2: Wolfram syndrome (ORPHA:3463, occasional)
- DBH: Dopamine beta-hydroxylase deficiency (ORPHA:230, frequent)
- TALDO1: Transaldolase deficiency (ORPHA:101028, very frequent); transaldolase deficiency (OMIM:606003)
- EPHB4: lymphatic malformation 7 (OMIM:617300, 3/10)
- TBXAS1: ghosal hematodiaphyseal dysplasia (OMIM:231095, 10/10); Ghosal hematodiaphyseal dysplasia (ORPHA:1802, very frequent)
- RECQL: RECON progeroid syndrome (OMIM:620370, 1/3)
- TINF2: dyskeratosis congenita, autosomal dominant 3 (OMIM:613990, 1/2); Hoyeraal-Hreidarsson syndrome (ORPHA:3322, frequent); dyskeratosis congenita, autosomal dominant 1 (OMIM:127550, 6/12); 1 more
- PCCB: propionic acidemia (OMIM:606054)
- SPTA1: Hereditary spherocytosis (ORPHA:822, frequent)
- GATB (glutamyl-tRNA amidotransferase subunit B): combined oxidative phosphorylation deficiency 41 (OMIM:618838, 7/7)
- MT-CO1: MELAS (ORPHA:550, occasional)
- CRIPT: Rothmund-Thomson syndrome type 3 (OMIM:615789, 1/2)
- NHEJ1: Cernunnos-XLF deficiency (ORPHA:169079, frequent); Cernunnos-XLF deficiency (OMIM:611291, 3/6)
- UBE2T: Fanconi anemia (ORPHA:84, very frequent); Fanconi anemia complementation group T (OMIM:616435, 2/2)
- TNFRSF11A: autosomal recessive osteopetrosis 7 (OMIM:612301)
- PSMB4: proteasome-associated autoinflammatory syndrome 3 (OMIM:617591)
- PAX2: Renal hypoplasia, bilateral (ORPHA:97362, occasional)
- FANCL: Fanconi anemia complementation group L (OMIM:614083); Fanconi anemia (ORPHA:84, very frequent)
- ATP7B: Wilson disease (OMIM:277900, 1/1); Wilson disease (ORPHA:905, very frequent)
- BTNL2: Sarcoidosis (ORPHA:797, occasional)
- ZNF808: pancreatic agenesis 3 (OMIM:620991, 1/1)
- REN: familial juvenile hyperuricemic nephropathy type 2 (OMIM:613092)
- WRAP53: Dyskeratosis congenita (ORPHA:1775, very frequent)
- THRA: congenital nongoitrous hypothyroidism 6 (OMIM:614450)
- RPGRIP1L: COACH Syndrome 3 (OMIM:619113, 2/2)
- PTF1A: permanent neonatal diabetes mellitus-pancreatic and cerebellar agenesis syndrome (OMIM:609069)
- POLG: Mitochondrial neurogastrointestinal encephalomyopathy (ORPHA:298, occasional)
- AGXT: Primary hyperoxaluria type 1 (ORPHA:93598, very frequent)
- FOXP3: immune dysregulation-polyendocrinopathy-enteropathy-X-linked syndrome (OMIM:304790, 29/88)
- TACO1: mitochondrial complex IV deficiency, nuclear type 1 (OMIM:220110)
- DKC1 (dyskerin pseudouridine synthase 1): dyskeratosis congenita, X-linked (OMIM:305000); Hoyeraal-Hreidarsson syndrome (ORPHA:3322, frequent); Dyskeratosis congenita (ORPHA:1775, very frequent)
- MT-TN: mitochondrial complex IV deficiency, nuclear type 1 (OMIM:220110)
- FLI1: Peripheral primitive neuroectodermal tumor (ORPHA:370348, occasional)
- UNC45A (unc-45 myosin chaperone A): osteootohepatoenteric syndrome (OMIM:619377, 1/4)
- SNX10 (sorting nexin 10): Autosomal recessive malignant osteopetrosis (ORPHA:667, very frequent); autosomal recessive osteopetrosis 8 (OMIM:615085, 6/7)
- PEPD: prolidase deficiency (OMIM:170100, 3/4)
- YARS2: Mitochondrial myopathy and sideroblastic anemia (ORPHA:2598, very frequent)
- FANCI: Fanconi anemia complementation group I (OMIM:609053, 1/1); Fanconi anemia (ORPHA:84, very frequent)
- EFL1: Shwachman-Diamond syndrome (ORPHA:811, very frequent)
- KRT5: Autosomal dominant generalized epidermolysis bullosa simplex, severe form (ORPHA:79396, frequent)
- IRF4: Whipple disease (ORPHA:3452, occasional)
- HBB: Delta-beta-thalassemia (ORPHA:231237, very frequent); Hemoglobin C-beta-thalassemia syndrome (ORPHA:231242, very frequent); Hereditary persistence of fetal hemoglobin-beta-thalassemia syndrome (ORPHA:46532, very frequent); 1 more
- NHP2: Dyskeratosis congenita (ORPHA:1775, very frequent)
- DPAGT1: DPAGT1-CDG (ORPHA:86309, occasional)
- TERT: Idiopathic aplastic anemia (ORPHA:88, obligate); pulmonary fibrosis and/or bone marrow failure, Telomere-related, 1 (OMIM:614742, 18/134); Hoyeraal-Hreidarsson syndrome (ORPHA:3322, frequent); 2 more
- GBA1: Gaucher disease type 3 (ORPHA:77261, frequent); Gaucher disease type 2 (ORPHA:77260, frequent); Gaucher disease type 1 (ORPHA:77259, frequent); 5 more
- COG1 (component of oligomeric golgi complex 1): COG1-congenital disorder of glycosylation (OMIM:611209)
- ZBTB24 (zinc finger and BTB domain containing 24): ICF syndrome (ORPHA:2268, frequent)
- MCCC1: 3-methylcrotonyl-CoA carboxylase 1 deficiency (OMIM:210200, 1/1)
- ATRX: X-linked alpha-thalassemia-intellectual disability syndrome (ORPHA:847, occasional)
- PSMB10: Omenn syndrome (ORPHA:39041, occasional)
- GNA14: Tufted angioma (ORPHA:1063, frequent)
- SHPK: Isolated sedoheptulokinase deficiency (ORPHA:440713, frequent)
- MYSM1: Congenital progressive bone marrow failure-B-cell immunodeficiency-skeletal dysplasia syndrome (ORPHA:508542, very frequent); bone marrow failure syndrome 4 (OMIM:618116)
- CFI: atypical hemolytic-uremic syndrome with I factor anomaly (OMIM:612923)
- HACE1 (HECT domain and ankyrin repeat containing E3 ubiquitin protein ligase 1): Neuroblastoma (ORPHA:635, frequent)
- PFKM: Glycogen storage disease due to muscle phosphofructokinase deficiency (ORPHA:371, very frequent)
- WAS: Wiskott-Aldrich syndrome (ORPHA:906, frequent)
- GATC: combined oxidative phosphorylation deficiency 42 (OMIM:618839, 7/7)
- FDXR (ferredoxin reductase): multiple mitochondrial dysfunctions syndrome 9B (OMIM:620887, 2/3)
- HBA1: Hemoglobin Bart's fetalis syndrome (ORPHA:163596, very frequent)
- HAVCR2 (hepatitis A virus cellular receptor 2): subcutaneous panniculitis-like T-cell lymphoma (OMIM:618398, very rare)
- SMC5: Atelis syndrome 2 (OMIM:620185, 1/4)
- MT-ND5: MELAS (ORPHA:550, occasional)
- PARN: Hoyeraal-Hreidarsson syndrome (ORPHA:3322, frequent); Dyskeratosis congenita (ORPHA:1775, very frequent)

Identifier: HP:0001903
Synonyms: Anaemia; Low number of red blood cells or haemoglobin; Low number of red blood cells or hemoglobin
Parent terms: is a Abnormal erythrocyte morphology
Child terms with annotated genes: Refractory anemia (6); Anemia of inadequate production (212); Anemia due to reduced life span of red cells (166); Hypochromia (14); Steroid-responsive anemia (3)
